GO term: nucleotide catabolic process
Species: Candidozyma auris
Database: Gene Ontology annotations
Description: The chemical reactions and pathways resulting in the breakdown of nucleotides, any nucleoside that is esterified with (ortho)phosphate or an oligophosphate at any hydroxyl group on the glycose moiety; may be mono-, di- or triphosphate; this definition includes cyclic-nucleotides (nucleoside cyclic phosphates).
Identifier: GO:0009166
Synonyms: nucleotide breakdown; nucleotide catabolism; nucleotide degradation
Parent terms: is a nucleotide metabolic process; is a nucleoside phosphate catabolic process
Child terms with annotated genes: purine nucleotide catabolic process (18); cyclic nucleotide catabolic process (2); ribonucleotide catabolic process (18); diadenosine polyphosphate catabolic process (2); pyridine nucleotide catabolic process (15)
Aspect: biological process
Evidence codes: IEA electronic annotation

Genes annotated directly (2):
- CJI97_003654: acts upstream of or within, IEA
- B9J08_003581: acts upstream of or within, IEA

Further genes annotated to more specific terms (19):
B9J08_000646 B9J08_001875 B9J08_002350 B9J08_002554 B9J08_003371 B9J08_003632 B9J08_003728 CJI97_000275 CJI97_000809 CJI97_002094 CJI97_002521 CJI97_003446 CJI97_003705 CJI97_003857 CJI97_004371 CJI97_004438 CJI97_005012 CJI97_005321 PDE1
